microRNA set: BIN1
Species: Homo sapiens
Database: miEAA, miRTarBase mature

microRNAs (1):
hsa-miR-335-5p
